Azotobacter vinelandii: curated Gene Ontology annotations
Source: UniProt-GOA
Evidence codes: EXP inferred from experiment; IDA direct assay; IMP mutant phenotype; IPI physical interaction; ISS sequence or structural similarity

alginic acid acetylation (biological process, GO:0051979)
- algF (Alginate biosynthesis protein AlgF): involved in, IMP PMID:10352233

molybdopterin cofactor biosynthetic process (biological process, GO:0032324)
- nifB (FeMo cofactor biosynthesis protein NifB): involved in, IMP PMID:3477546
- nifN (Nitrogenase iron-molybdenum cofactor biosynthesis protein NifN): involved in, IMP PMID:3470285
- nifE (Nitrogenase iron-molybdenum cofactor biosynthesis protein NifE): involved in, IMP PMID:3477546

nitrogen fixation (biological process, GO:0009399)
- nifK (Nitrogenase molybdenum-iron protein beta chain): involved in, IMP PMID:2644218
- nifZ (Protein NifZ): involved in, IMP PMID:15485884

regulation of DNA-templated transcription (biological process, GO:0006355)
- nifL (Nitrogen fixation regulatory protein): involved in, IDA PMID:8700899

2 iron, 2 sulfur cluster binding (molecular function, GO:0051537)
- fesII (Protein FeSII): enables, IDA PMID:26654855

cysteine desulfurase activity (molecular function, GO:0031071)
- iscS (Cysteine desulfurase IscS): enables, EXP PMID:9582371
- nifS (Cysteine desulfurase NifS): enables, IDA PMID:8464885; enables, IDA PMID:9812986

dihydrolipoyllysine-residue succinyltransferase activity (molecular function, GO:0004149)
- sucB (Dihydrolipoyllysine-residue succinyltransferase component of 2-oxoglutarate dehydrogenase complex): enables, ISS

ferredoxin-NADP+ reductase activity (molecular function, GO:0004324)
- fpr (Ferredoxin--NADP reductase): enables, EXP PMID:8034707

glutamine synthetase activity (molecular function, GO:0004356)
- glnA (Glutamine synthetase): enables, ISS

identical protein binding (molecular function, GO:0042802)
- vnfA (Nitrogen fixation protein VnfA): enables, IPI with UniProtKB:P12627 PMID:21752196

isocitrate dehydrogenase (NADP+) activity (molecular function, GO:0004450)
- icd (Isocitrate dehydrogenase [NADP]): enables, EXP PMID:12005040

molybdate ion binding (molecular function, GO:0030973)
- modA (Molybdate-binding protein ModA): enables, ISS

nitrogenase activity (molecular function, GO:0016163)
- nifH1 (Nitrogenase iron protein 1): enables, IMP PMID:3477546

oxoglutarate dehydrogenase (succinyl-transferring) activity (molecular function, GO:0004591)
- sucA (2-oxoglutarate dehydrogenase E1 component): enables, ISS

poly(beta-D-mannuronate) lyase activity (molecular function, GO:0045135)
- algL (Alginate lyase): enables, EXP PMID:9683471

protein binding (molecular function, GO:0005515)
- iscU (Iron-sulfur cluster assembly scaffold protein IscU): enables, IPI with UniProtKB:O31269 PMID:18562278
- iscS: enables, IPI with UniProtKB:O31270 PMID:18562278
- rhdA (Thiosulfate sulfurtransferase): enables, IPI with UniProtKB:P0A6B7 PMID:16310786

cytoplasm (cellular component, GO:0005737)
- glnA: located in, ISS

periplasmic space (cellular component, GO:0042597)
- algG (Mannuronan C5-epimerase AlgG): located in, ISS
